# 14583454-Table3

Organism: Homo sapiens
Source: Harmonizome dataset GeneSigDB Published Gene Signatures
Set type: PubMedID
Association: gene-PubMedID associations by PubMedID of publication reporting gene signature
Measurement: association by data aggregation

Genes (22):
- AIF1 (allograft inflammatory factor 1)
- AKAP12 (A-kinase anchoring protein 12)
- ARHGAP4 (Rho GTPase activating protein 4)
- CD74 (CD74 molecule)
- CYBB (cytochrome b-245 beta chain)
- FCGR1A (Fc gamma receptor Ia)
- FCGR3B (Fc gamma receptor IIIb)
- FCGRT (Fc gamma receptor and transporter)
- FLT1 (fms related receptor tyrosine kinase 1)
- GSTO1 (glutathione S-transferase omega 1)
- HLA-DRA (major histocompatibility complex, class II, DR alpha)
- IFITM1 (interferon induced transmembrane protein 1)
- IGFBP2 (insulin like growth factor binding protein 2)
- IGHG3 (immunoglobulin heavy constant gamma 3 (G3m marker))
- JUN (Jun proto-oncogene, AP-1 transcription factor subunit)
- MX1 (MX dynamin like GTPase 1)
- PTN (pleiotrophin)
- SOCS2 (suppressor of cytokine signaling 2)
- SOCS3 (suppressor of cytokine signaling 3)
- TYROBP (transmembrane immune signaling adaptor TYROBP)
- VEGFA (vascular endothelial growth factor A)
- ZFP36L1 (ZFP36 like 1 zinc finger CCCH-type)

Study: PMID:14583454
Link: http://genesigdb.org/genesigdb/signaturedetail.jsp?signatureId=14583454-Table3
